Organism: Drosophila melanogaster
Source: FlyBase phenotype annotations (phenotypic class, or the anatomical structure affected)

Genes whose perturbation gives this phenotype (2):
- Incenp (Inner centromere protein): Incenp<QA26> PMID:18755775
- sub (subito): sub<131> PMID:16055508

Phenotype: spindle midzone
